Organism: Homo sapiens
Source: miEAA, miRPathDB GO Molecular function mature

microRNAs (1):
- hsa-miR-146a-5p

microRNA set: interleukin-1 receptor activity
